Organism: Homo sapiens
Source: miEAA, miRPathDB GO Biological process mature

microRNAs (9):
hsa-miR-10b-5p, hsa-miR-125b-5p, hsa-miR-138-5p, hsa-miR-155-3p, hsa-miR-214-3p, hsa-miR-223-3p, hsa-miR-34a-3p, hsa-miR-4682, hsa-miR-638

microRNA set: positive regulation of leukocyte apoptotic process
